split hand-foot malformation 4
Rattus norvegicus, Alliance of Genome Resources disease annotations

A split-hand/foot malformation that has material basis in heterozygous mutation in the TP63 gene on chromosome 3q28.

Identifier: DOID:0090023
Synonyms: SHFM4
Parent terms: is a autosomal dominant disease; is a split hand-foot malformation
Evidence codes: IEA electronic annotation

Associated genes (1):
- Tp63 (tumor protein p63): implicated via orthology, IEA based on TP63 (Hsa)
